Gene set: gonad morphology variant WBPhenotype:0001355
Species: Caenorhabditis elegans
Database: WormEnrichr library RNAi Phenotypes WormBase 2018
Set type: genes associated with a phenotype

Genes (181):
apb-1, aps-1, bud-13, bud-31, C11E4.6, C36B1.14, cap-1, car-1, ccf-1, ccm-3, cdc-5L, cdk-1, chc-1, cogc-2, csn-5, cyb-3, cyk-1, cyk-3, dars-1, ddx-15, dhc-1, dss-1, dyn-1, E03H4.8, eef-1A.1,
eef-1G, efl-1, efr-3, eftu-2, egg-1, eif-1, eif-4A3, epi-1, erfa-1, erfa-3, erm-1, etc-1, etr-1, exoc-8, exos-9, F29C6.1, F37C12.14, F46A8.3, F46A8.4, F49F1.10, F49F1.11, F49F1.18, F59C6.12, fdps-1, figl-1,
fkh-6, fos-1, gdi-1, gls-1, hars-1, hil-2, hil-4, hil-5, hlh-28, hlh-29, hmg-3, hmg-4, hnd-1, hrpr-1, hrpu-1, hsp-6, ima-3, ints-6, isy-1, jmjd-3.1, kars-1, kin-19, lam-1, lam-2, lars-1,
let-381, let-70, let-767, lin-45, lmn-1, lpd-2, lsm-5, mog-5, mpk-1, mrpl-45, mrpl-47, mtr-4, mup-2, ndub-10, ned-8, npp-7, oma-1, orai-1, paa-1, pab-1, pigb-1, pis-1, polg-1, pop-1, ppk-1,
prg-1, prp-17, prp-19, prp-21, prp-31, prp-38, prp-9, R186.3, R186.8, rab-5, rab-6.2, rab-8, ran-2, rbmx-2, rbpl-1, rbx-1, rme-2, rnp-2, rnr-2, rpb-11, rpb-2, rpb-3, rpb-5, rpl-23, rpl-4,
rpn-1, rpn-10, rpn-2, rpn-3, rps-12, rps-2, rps-9, rrsr-1, rsp-5, rsp-6, set-16, sftb-1, skp-1, sluh-7, smc-4, smo-1, smr-1, sna-3, snr-4, snr-6, snr-7, snu-23, sor-1, sos-1, spk-1,
sptf-3, sqt-1, srz-23, sun-1, syf-1, syx-4, syx-5, szy-4, T11G6.5, tat-5, tba-1, tba-2, tba-4, tbg-1, tcer-1, teg-4, tfg-1, thoc-2, tkr-3, trpp-3, ttr-14, ufd-2, utx-1, vha-13, vha-19,
wee-1.3, Y48G8AL.15, Y54G2A.15, Y65B4BL.6, yju-2, ykt-6
